Organism: Gallus gallus
Source: Gene Ontology annotations
Aspect: biological process
Evidence codes: IBA biological aspect of ancestor; IEA electronic annotation; IMP mutant phenotype; ISA sequence alignment; ISS sequence or structural similarity

Genes annotated directly (11):
- CHRNA7 (cholinergic receptor nicotinic alpha 7 subunit): involved in, ISS PMID:8145738
- CNOT7 (CCR4-NOT transcription complex subunit 7): involved in, ISS; IEA
- EPGN (epithelial mitogen): involved in, ISS; IBA; IEA
- EXFABP (extracellular fatty acid-binding protein): involved in, IMP (occurs in chondrocyte) PMID:12891703; IMP PMID:12891703
- FGF1 (fibroblast growth factor 1): involved in, ISS; IBA
- GID8 (GID complex subunit 8): involved in, ISS; IEA
- HSF1 (heat shock transcription factor 1): involved in, IMP (part of cellular response to heat; part of cellular response to radiation; part of cellular response to sodium arsenite) PMID:11387221
- HSF3 (heat shock factor protein 3): involved in, IMP (part of cellular response to heat; part of cellular response to radiation; part of cellular response to sodium arsenite) PMID:11387221
- HSP90AA1 (heat shock protein 90 alpha family class A member 1): involved in, IMP PMID:11387221
- PTK2 (protein tyrosine kinase 2): involved in, IMP PMID:15340073; IEA
- TGFB2 (transforming growth factor beta 2): involved in, ISS; IEA; ISA PMID:10401723

Genes annotated directly: involved in, IEA (111):
IGF1R, WWTR1, PKHD1, NOP2, CCKBR, FBXO5, AR, ITGB1BP1, CEP131, A0A8V1A6N8, SIRT1, SDCBP, BMP2, HAS2, NRG1, PDGFA, RPS15A, ADAM17, CRKL, HCK, KDM4C, BST1, KMT2D, CDK2, PDCD10,
LRP5, GREM1, PTK2B, NTRK3, VEGFC, CLCF1, GAB2, ASH2L, POU3F3, THBS1, RARA, WNT2, RPRD1B, SAPCD2, ADAM10, BMP5, PRC1, LGMN, MAZ, GAREM1, SLC25A33, COPS9, DDRGK1, CD47, DLL1,
INSR, MAPK15, A0A3Q3AMM4, BCL2, FZR1, CNOT8, PGF, HDAC2, SLC35F6, CEP43, KIF20B, SHH, PAK1, EDN2, A0A8V0XY91, MZB1, EPCAM, PRDX3, GPER1, SRPK2, LAMC2, SFRP1, NOTCH1, JAK3, GRK5,
FOXM1, PTPN6, ERBB4, FER, GDF9, NKX3-1, JAK2, HELZ, MLXIPL, KIF14, HDAC1, BCAR3, RPL23, CCDC117, EPHA4, TBX3, PROX1, TMEM250, GNAI2, ITGAV, CALR, CCPG1, SFRP2, EMP2, SOX9,
ITGB3, CRLF2, CLDN5, MIF, SHANK2, ACER2, GLI1, FN1, AQP11, ZNF703, NOX1

Genes annotated directly: involved in, IBA (42):
FGF4, IL11RA, FGF20, RTKN2, VEGFRKDRL, KITLG, TPD52, A0A8V0XH48, FLT3, FGF10, BTC, PDGFRA, TSC22D1, FGF19, HBEGF, IL23R, FGF9, PDGFC, FGF6, GHR, MEIS1, KIT, A0A8V0ZVG0, LOC418667, FGF23,
FGF16, S100B, NRAS, PDGFD, FLT1, PRLR, FGF2, MEIS2, IL5RA, LOC101749460, MYC, FGF22, CNTFR, FGF8, CUPIN1A, CSF3R, CUPIN1B

Genes annotated directly: involved in, IBA; IEA (19):
- A0A8V0Z9W4
- BMP4 (bone morphogenetic protein 4)
- CSF1R (colony stimulating factor 1 receptor)
- EGF (epidermal growth factor)
- EREG (epiregulin)
- FGF3 (fibroblast growth factor 3)
- FLT4 (fms related tyrosine kinase 4)
- GHRHR (growth hormone releasing hormone receptor)
- HRAS (HRas proto-oncogene, GTPase)
- IGF1 (insulin like growth factor 1)
- IL31RA (interleukin 31 receptor A)
- IL6R (interleukin 6 receptor)
- IL6ST (interleukin 6 signal transducer)
- KDR (kinase insert domain receptor)
- LIF (leukemia inhibitory factor)
- LIFR (LIF receptor subunit alpha)
- OSMR (oncostatin M receptor)
- PDGFRB (platelet derived growth factor receptor beta)
- TGFA (transforming growth factor alpha)

Genes annotated directly: involved in, IEA; IBA (5):
FGFR1, FGFR2, FGFR3, FGFR4, IL34

Genes annotated directly: involved in, IEA; ISS (5):
IGF2 FAM60A TIPIN RPS6 TGFB3

Genes annotated directly: involved in, ISS (4):
PTN, RELA, HIPK2, NTRK2

Further genes annotated to more specific terms (153):
A0A3Q2TUG5 A0A8V0XN35 A0A8V0YJ50 A0A8V0YYW8 A0A8V0ZVA9 ADAMTS1 AGGF1 AGTR1 AKT3 ANKRD1 ANXA1 AQP1 ATF2 BCL6 BMP10 BMP6 BMPR1A CD276 CD28 CD38 CD3E CD74 CD81 CDC42 CDK6
CHRD CRCBL CSF2RB CTNNB1 CYR61 DCT DDR2 DISC1 DISP3 DLL4 DNMT1 E2F1 EGFR EGR3 EPHB2 ERBB2 ERBB3 ERN1 EXTL3 F3 FADD FBLN5 FERMT2 FGFBP1 FOXJ2
FOXP1 FZD3 FZD7 FZD9 GATA2 GATA6 GDF2 GJA1 GPC1 HHLA2 HMGB2 HMOX1 HNRNPU HPSE ID2 IGFBP2 IGFBP5 IL10 IL12A IL12B IL15 IL18 IL2RA ITGA4 JCAD
JUN KAT7 KDM1A LDLRAP1 LHX2 LIN28A LRP2 MEF2D MEGF10 MFN2 MMP2 MMP9 MSH6 MYDGF NAP1L1 NCK1 NCKAP1L NFATC2 NME2 NOTCH2 NR4A1 NR4A3 NUS1 OCSTAMP OSR1
P01875 P2RY6 PAX2 PDCD6 PDGFB PID1 PIK3CD PIK3R1 PIM1 PITX2 PLAG1 PLCG1 PMS2 PPP1R16B PRKCA PRKCH PRKCI PRKD1 PTPN22 PTPRC PTPRN RASAL3 RASSF10 RBPJ RBPMS2
RGCC SAAL1 SASH3 SBNO1 SCG2 SERPINF2 SOX11 STXBP4 TBX2 TBX20 TCF7L2 TERT TF TFRC THPO TMEM119 TNFAIP3 TOX TRAF6 TYK2 VAV3 VEGFA VSTM2A WNT3A WNT4
YAP1 ZFPM2 ZNF335

GO term: positive regulation of cell population proliferation
Any process that activates or increases the rate or extent of cell proliferation.
Identifier: GO:0008284
Synonyms: up regulation of cell proliferation; up-regulation of cell proliferation; upregulation of cell proliferation
Parent terms: is a regulation of cell population proliferation; is a positive regulation of cellular process
Regulates: positively regulates cell population proliferation
Child terms with annotated genes: positive regulation of mesenchymal cell proliferation (3); positive regulation of skeletal muscle cell proliferation (2); positive regulation of osteoblast proliferation (8); positive regulation of cell proliferation by VEGF-activated platelet derived growth factor receptor signaling pathway (1); positive regulation of fibroblast proliferation (12); positive regulation of smooth muscle cell proliferation (29); positive regulation of epithelial cell proliferation (64); positive regulation of cardiac muscle cell proliferation (11); positive regulation of glial cell proliferation (3); positive regulation of fat cell proliferation (2); positive regulation of leukocyte proliferation (47); positive regulation of hair follicle cell proliferation (1); positive regulation of cell proliferation involved in kidney development (2); positive regulation of chondrocyte proliferation (2); positive regulation of cell proliferation involved in heart morphogenesis (3); positive regulation of neural precursor cell proliferation (17); positive regulation of myoblast proliferation (6); positive regulation of stem cell proliferation (11)
